rno-miR-292-5p
Rattus norvegicus, miRecords validated targets

Validated targets (5):
- Kcnj16 (potassium inwardly-rectifying channel, subfamily J, member 16): PMID 18258830
- Madd (MAP-kinase activating death domain): PMID 18258830
- Mgst1 (microsomal glutathione S-transferase 1): PMID 18258830
- Mmp9 (matrix metallopeptidase 9): PMID 18258830
- Syt4 (synaptotagmin 4): PMID 18258830
